art
Homo sapiens, Harmonizome dataset GeneRIF Biological Term Annotations

Set type: biological term
Association: gene-biological term associations from literature-supported statements describing functions of genes
Measurement: association by literature curation

Genes (25):
ABCA1, ALB, ARTN, B3GAT1, BAK1, CAMP, CD14, CXCL10, ESR1, GRM5, IL12A, IL12B, IL12RB2, IL22, INSIG1, LETM1, NEWENTRY, NRTN, P2RY12, PSPN, RUNX2, SOD1, SREBF1, TBX2, TXNDC8
